nurse cell spectrosome
Drosophila melanogaster, Alliance of Genome Resources curated wild-type expression

Spherical fusome found in the cyst cells that will develop as nurse cells.

Identifier: FBbt:00004883
Parent terms: is a spectrosome; is a female-specific anatomical entity; part of nurse cell

Genes expressed here (1):
- hts (hu li tai shao): (oogenesis stage S3, immunohistochemistry) PMID:7600970
